Gene list: HDAC2
Organism: Homo sapiens
Source: Harmonizome dataset ENCODE Transcription Factor Targets (part 3 of 4)
Set type: transcription factor
Association: target gene-transcription factor associations by binding of transcription factor near transcription start site of gene
Measurement: transcription factor DNA-binding by ChIP-seq
histone deacetylase 2. This gene product belongs to the histone deacetylase family. Histone deacetylases act via the formation of large multiprotein complexes, and are responsible for the deacetylation of lysine residues at the N-terminal regions of core histones (H2A, H2B, H3 and H4). This protein forms transcriptional repressor complexes by associating with many different proteins, including YY1, a mammalian zinc-finger transcription factor. Thus, it plays an important role in transcriptional regulation, cell cycle progression and developmental events. Alternative splicing results in multiple transcript variants. [provided by RefSeq, Apr 2010] (NCBI Entrez Gene Database, 3066)
Link: http://www.ncbi.nlm.nih.gov/gene/3066

Genes, continued:
GPRC5A, GPRC5B, GPRC5C, GPRIN1, GPRIN2, GPRIN3, GPS1, GPS2, GPSM1, GPSM2, GPT, GPT2, GPX1, GPX2, GPX3, GPX4, GPX5, GPX6, GPX7, GPX8, GRAMD1A, GRAMD1B, GRAMD1C, GRAMD2A, GRAMD4,
GRB10, GRB14, GRB2, GRB7, GREB1, GREB1L, GREM1, GREM2, GREP1, GRHL1, GRHL2, GRHL3, GRHPR, GRIA1, GRIA2, GRIA3, GRIA4, GRID1, GRID2, GRIK1, GRIK1-AS1, GRIK1-AS2, GRIK2, GRIK3, GRIK5,
GRIN1, GRIN2A, GRIN2B, GRIN2D, GRIN3A, GRIN3B, GRINA, GRIPAP1, GRK1, GRK2, GRK3, GRK4, GRK5, GRK6, GRK7, GRM1, GRM2, GRM3, GRM4, GRM6, GRM7, GRM8, GRN, GRP, GRPEL1,
GRPEL2, GRPR, GRSF1, GRTP1, GRWD1, GSAP, GSC, GSC2, GSDMD, GSDME, GSE1, GSG1L, GSK3A, GSK3B, GSN, GSPT1, GSPT2, GSR, GSS, GSTA2, GSTA4, GSTA7P, GSTCD, GSTK1, GSTM1,
GSTM2, GSTM3, GSTM4, GSTO1, GSTO2, GSTP1, GSTT1, GSTZ1, GSX1, GSX2, GTF2A1, GTF2A2, GTF2B, GTF2E1, GTF2E2, GTF2F1, GTF2F2, GTF2H1, GTF2H2C, GTF2H2C_2, GTF2H3, GTF2H5, GTF2I, GTF2IRD1, GTF3A,
GTF3C1, GTF3C2, GTF3C3, GTF3C4, GTF3C5, GTF3C6, GTPBP1, GTPBP10, GTPBP2, GTPBP3, GTPBP4, GTPBP6, GTPBP8, GTSE1, GTSE1-DT, GTSF1, GTSF1L, GUCA1A, GUCA1B, GUCA2A, GUCD1, GUCY1A1, GUCY1A2, GUCY1B1, GUCY1B2,
GUCY2D, GUCY2EP, GUF1, GUK1, GULP1, GUSB, GUSBP11, GUSBP2, GUSBP5, GXYLT1, GXYLT2, GYG1, GYG2, GYG2P1, GYPA, GYPB, GYPC, GYPE, GYS1, GZF1, GZMH, GZMK, GZMM, H1-0, H1-1,
H1-10, H1-10-AS1, H1-2, H1-3, H1-4, H1-5, H1-9P, H19, H2AC1, H2AC11, H2AC12, H2AC13, H2AC14, H2AC15, H2AC16, H2AC17, H2AC18, H2AC19, H2AC20, H2AC21, H2AC25, H2AC2P, H2AC4, H2AC6, H2AC7,
H2AC8, H2AJ, H2AP, H2AX, H2AZ1, H2AZ2, H2BC1, H2BC10, H2BC11, H2BC12, H2BC13, H2BC14, H2BC15, H2BC17, H2BC20P, H2BC21, H2BC26, H2BC3, H2BC4, H2BC5, H2BC6, H2BC7, H2BC8, H2BC9, H3-3A,
H3-3B, H3C1, H3C10, H3C11, H3C12, H3C2, H3C3, H3C4, H3C6, H3C7, H3C8, H3P6, H4C1, H4C11, H4C12, H4C13, H4C16, H4C2, H4C3, H4C4, H4C5, H4C6, H4C8, H4C9, H6PD,
HAAO, HABP2, HABP4, HACD1, HACD2, HACD3, HACD4, HACE1, HACL1, HACL2, HADH, HADHA, HADHB, HAGH, HAGHL, HAL, HAMP, HAND1, HAND2, HAND2-AS1, HAP1, HAPLN1, HAPLN2, HAPLN3, HAPLN4,
HAPSTR1, HAR1A, HAR1B, HARBI1, HARS1, HARS2, HAS2, HAS2-AS1, HAS3, HASPIN, HAT1, HAUS1, HAUS2, HAUS3, HAUS4, HAUS5, HAUS6, HAUS7, HAUS8, HAVCR1, HAX1, HBA1, HBA2, HBB, HBBP1,
HBD, HBE1, HBEGF, HBG1, HBG2, HBM, HBP1, HBQ1, HBS1L, HBZ, HCAR1, HCAR3, HCCS, HCFC1, HCFC1R1, HCFC2, HCG11, HCG18, HCG25, HCG26, HCG4, HCK, HCLS1, HCN1, HCN2,
HCN3, HCN4, HCRT, HCRTR1, HCRTR2, HCST, HDAC1, HDAC10, HDAC11, HDAC2, HDAC3, HDAC4, HDAC5, HDAC6, HDAC7, HDAC8, HDAC9, HDC, HDDC2, HDDC3, HDGF, HDGFL2, HDGFL3, HDHD2, HDHD3,
HDHD5, HDHD5-AS1, HDIP1, HDLBP, HEATR1, HEATR3, HEATR5A, HEATR5B, HEATR6, HEBP1, HEBP2, HECA, HECTD1, HECTD2, HECTD3, HECTD4, HECW1, HECW2, HEG1, HELB, HELLS, HELQ, HELT, HELZ, HELZ2,
HEMK1, HEMK2, HENMT1, HEPACAM, HEPH, HEPHL1, HEPN1, HERC1, HERC2P2, HERC3, HERC4, HERC5, HERC6, HERPUD1, HERPUD2, HES1, HES2, HES3, HES4, HES5, HES6, HES7, HESX1, HEXA, HEXA-AS1,
HEXB, HEXD, HEXIM1, HEXIM2, HEY1, HEY2, HEYL, HFE, HFM1, HGD, HGFAC, HGS, HGSNAT, HHAT, HHATL, HHEX, HHIP, HHIPL1, HHIPL2, HIBADH, HIBCH, HIC1, HID1, HIF1A, HIF1A-AS2,
HIF1AN, HIF3A, HIGD1A, HIGD1C, HIGD2A, HIGD2B, HIKESHI, HILPDA, HINFP, HINT1, HINT2, HINT3, HIP1, HIP1R, HIPK1, HIPK2, HIPK3, HIRA, HIRIP3, HIVEP1, HIVEP2, HIVEP3, HJURP, HJV, HK2,
HK3, HKDC1, HLA-E, HLA-H, HLA-L, HLCS, HLF, HLTF, HLX, HM13, HMBOX1, HMBS, HMCES, HMCN1, HMG20A, HMG20B, HMGA1, HMGA1P7, HMGA2, HMGB1, HMGB2, HMGB3, HMGCL, HMGCLL1, HMGCR,
HMGCS1, HMGCS2, HMGN1, HMGN2, HMGN3, HMGN4, HMGN5, HMGXB3, HMGXB4, HMMR, HMOX1, HMOX2, HMSD, HMX1, HMX2, HMX3, HNF1A, HNF1A-AS1, HNF1B, HNF4A, HNMT, HNRNPA0, HNRNPA1, HNRNPA1L2, HNRNPA1P10,
HNRNPA2B1, HNRNPA3, HNRNPA3P1, HNRNPAB, HNRNPC, HNRNPD, HNRNPDL, HNRNPF, HNRNPH1, HNRNPH2, HNRNPH3, HNRNPK, HNRNPL, HNRNPLL, HNRNPM, HNRNPR, HNRNPU, HNRNPUL1, HNRNPUL2, HNRNPUL2-BSCL2, HOATZ, HOGA1, HOMER1, HOMER2, HOMER3,
HOMEZ, HOOK1, HOOK2, HOOK3, HOTAIR, HOTAIRM1, HOTTIP, HOXA1, HOXA10, HOXA10-HOXA9, HOXA13, HOXA2, HOXA4, HOXA5, HOXA6, HOXA7, HOXB1, HOXB13, HOXB2, HOXB3, HOXB4, HOXB5, HOXB6, HOXB8, HOXB9,
HOXC10, HOXC12, HOXC13, HOXC4, HOXC5, HOXC6, HOXC8, HOXC9, HOXD1, HOXD10, HOXD11, HOXD12, HOXD13, HOXD4, HOXD8, HP, HP1BP3, HPCA, HPCAL1, HPCAL4, HPD, HPDL, HPF1, HPGD, HPN,
HPR, HPRT1, HPS1, HPS3, HPS4, HPS5, HPS6, HPSE, HPSE2, HPX, HPYR1, HR, HRAS, HRC, HRCT1, HRG, HRH1, HRH2, HRH3, HRK, HROB, HS1BP3, HS2ST1, HS3ST1, HS3ST2,
HS3ST3A1, HS3ST3B1, HS3ST4, HS3ST6, HS6ST1, HS6ST3, HSBP1, HSBP1L1, HSCB, HSD11B1, HSD11B1L, HSD11B2, HSD17B1, HSD17B10, HSD17B11, HSD17B12, HSD17B14, HSD17B2, HSD17B4, HSD17B6, HSD17B7, HSD17B7P2, HSD3B7, HSD52, HSDL1,
HSDL2, HSF1, HSF2, HSF2BP, HSF4, HSF5, HSFY1P1, HSP90AA1, HSP90AB1, HSP90B1, HSP90B3P, HSPA12A, HSPA12B, HSPA13, HSPA14, HSPA1L, HSPA2, HSPA4, HSPA4L, HSPA5, HSPA6, HSPA7, HSPA8, HSPA9, HSPB1,
HSPB2, HSPB2-C11orf52, HSPB3, HSPB6, HSPB8, HSPB9, HSPBAP1, HSPBP1, HSPD1, HSPE1, HSPE1-MOB4, HSPG2, HSPH1, HTATIP2, HTATSF1, HTR1A, HTR1B, HTR1D, HTR1E, HTR2C, HTR3A, HTR3C, HTR3D, HTR5A, HTR6,
HTR7, HTR7P1, HTRA1, HTRA2, HTRA3, HTRA4, HTT, HTT-AS, HULC, HUNK, HUS1, HUWE1, HVCN1, HYAL2, HYAL3, HYCC1, HYCC2, HYDIN, HYI, HYKK, HYMAI, HYOU1, HYPK, IAH1, IARS1,
IARS2, IBA57, IBTK, ICA1, ICA1L, ICAM1, ICAM3, ICAM4, ICAM5, ICE1, ICE2, ICMT, ICOSLG, ID1, ID2, ID3, ID4, IDE, IDH1, IDH2, IDH3A, IDH3B, IDH3G, IDI1, IDNK,
IDO1, IDS, IDUA, IER2, IER3, IER3IP1, IER5, IER5L, IFFO1, IFFO2, IFI27, IFI27L1, IFI27L2, IFI30, IFI35, IFI6, IFIH1, IFIT3, IFIT5, IFITM1, IFITM10, IFITM2, IFITM3, IFITM5, IFNAR1,
IFNAR2, IFNGR1, IFNGR2, IFNLR1, IFRD1, IFRD2, IFT122, IFT140, IFT172, IFT20, IFT22, IFT25, IFT38, IFT43, IFT46, IFT52, IFT57, IFT74, IFT80, IFT81, IFT88, IFTAP, IGBP1, IGDCC3, IGDCC4,
IGF1, IGF1R, IGF2-AS, IGF2BP1, IGF2BP2, IGF2BP2-AS1, IGF2BP3, IGF2R, IGFALS, IGFBP1, IGFBP2, IGFBP3, IGFBP4, IGFBP5, IGFBP6, IGFBP7, IGFBPL1, IGFL4, IGFLR1, IGFN1, IGHMBP2, IGLL5, IGLON5, IGSF1, IGSF11,
IGSF21, IGSF22, IGSF23, IGSF3, IGSF8, IGSF9, IGSF9B, IHH, IHO1, IK, IKBIP, IKBKB, IKBKE, IKBKG, IKZF1, IKZF2, IKZF3, IKZF4, IKZF5, IL10, IL10RA, IL10RB, IL11, IL11RA, IL12A,
IL12B, IL12RB1, IL12RB2, IL13, IL13RA1, IL15, IL15RA, IL16, IL17B, IL17C, IL17D, IL17RA, IL17RB, IL17RC, IL17RD, IL17RE, IL17REL, IL18RAP, IL19, IL1A, IL1B, IL1R1, IL1R2, IL1RAP, IL1RAPL1,
IL1RAPL2, IL1RN, IL20, IL20RA, IL21R, IL22, IL22RA1, IL23A, IL24, IL25, IL27, IL27RA, IL2RG, IL3, IL31, IL32, IL34, IL36B, IL36G, IL38, IL3RA, IL4, IL40, IL4I1, IL4R,
IL6, IL6R, IL6ST, IL7, IL9R, ILDR1, ILDR2, ILF2, ILF3, ILK, ILKAP, ILRUN, IMMP1L, IMMP2L, IMMT, IMP3, IMP4, IMPA1, IMPA2, IMPACT, IMPDH1, IMPDH2, INA, INAFM1, INAVA,
INCA1, INCENP, INE2, INF2, ING1, ING2, ING3, ING4, ING5, INGX, INHA, INHBB, INHBC, INHBE, INIP, INKA1, INKA2, INO80, INO80B, INO80B-WBP1, INO80C, INO80D, INO80E, INPP1, INPP4A,
INPP4B, INPP5A, INPP5B, INPP5D, INPP5E, INPP5F, INPP5J, INPP5K, INPPL1, INSIG1, INSIG2, INSM1, INSM2, INSR, INSRR, INSYN1, INSYN2A, INSYN2B, INTS1, INTS10, INTS11, INTS12, INTS13, INTS15, INTS2,
INTS3, INTS4, INTS5, INTS6, INTS6L, INTS7, INTS8, INTS9, INTU, INVS, IP6K1, IP6K2, IP6K3, IPCEF1, IPMK, IPO11, IPO13, IPO4, IPO5, IPO7, IPO8, IPO9, IPPK, IQCB1, IQCC,
IQCE, IQCH, IQCK, IQCN, IQGAP1, IQGAP2, IQGAP3, IQSEC3, IQUB, IRAG1-AS1, IRAG2, IRAK1, IRAK1BP1, IRAK2, IRAK3, IRAK4, IREB2, IRF1, IRF2, IRF2BP1, IRF2BP2, IRF2BPL, IRF3, IRF4, IRF5,
IRF6, IRF7, IRF8, IRF9, IRGM, IRGQ, IRS1, IRS2, IRS4, IRX2, IRX2-DT, IRX3, IRX4, IRX5, IRX6, ISCA1, ISCA2, ISCU, ISG15, ISG20, ISG20L2, ISL1, ISL2, ISLR, ISLR2,
ISM1, ISM2, ISOC1, ISOC2, IST1, ISX, ISY1, ISY1-RAB43, ISYNA1, ITCH, ITFG1, ITFG2, ITGA1, ITGA10, ITGA2, ITGA2B, ITGA3, ITGA4, ITGA5, ITGA6, ITGA7, ITGA8, ITGA9, ITGAE, ITGAL,
ITGAV, ITGAX, ITGB1, ITGB1BP1, ITGB1BP2, ITGB2, ITGB3, ITGB3BP, ITGB4, ITGB5, ITGB7, ITGB8, ITIH1, ITIH2, ITIH3, ITIH4, ITIH5, ITLN1, ITLN2, ITM2A, ITM2B, ITM2C, ITPA, ITPK1, ITPK1-AS1,
ITPKA, ITPKB, ITPKC, ITPR1, ITPR2, ITPR3, ITPRIP, ITPRIPL1, ITPRIPL2, ITSN1, ITSN2, IVD, IVNS1ABP, IWS1, IZUMO1, IZUMO4, JADE1, JADE2, JADE3, JAG1, JAG2, JAGN1, JAK1, JAK2, JAK3,
JAKMIP1, JAKMIP2, JAM2, JAM3, JARID2, JAZF1, JAZF1-AS1, JCAD, JDP2, JHY, JKAMP, JMJD1C, JMJD4, JMJD6, JMJD7, JMJD7-PLA2G4B, JMJD8, JMY, JOSD1, JOSD2, JPH1, JPH2, JPH3, JPH4, JPT1,
JPT2, JPX, JRK, JRKL, JSRP1, JTB, JUN, JUNB, JUND, JUP, KAAG1, KANK1, KANK2, KANK3, KANK4, KANSL1L, KANSL2, KANSL3, KARS1, KAT2A, KAT2B, KAT5, KAT6A, KAT6B, KAT7,
KAT8, KATNA1, KATNAL1, KATNAL2, KATNB1, KATNBL1, KATNIP, KAZALD1, KAZN, KBTBD11, KBTBD13, KBTBD2, KBTBD3, KBTBD4, KBTBD6, KBTBD7, KBTBD8, KCMF1, KCNA1, KCNA10, KCNA2, KCNA3, KCNA4, KCNA5, KCNA6,
KCNA7, KCNAB2, KCNAB3, KCNB1, KCNB2, KCNC1, KCNC2, KCNC3, KCNC4, KCND1, KCND2, KCND3, KCNE1, KCNE2, KCNE3, KCNE5, KCNF1, KCNG1, KCNG3, KCNG4, KCNH1, KCNH2, KCNH3, KCNH4, KCNH6,
KCNH7, KCNH8, KCNIP1, KCNIP2, KCNIP4, KCNJ10, KCNJ11, KCNJ12, KCNJ13, KCNJ2, KCNJ3, KCNJ4, KCNJ5, KCNJ5-AS1, KCNJ6, KCNJ8, KCNJ9, KCNK1, KCNK10, KCNK12, KCNK13, KCNK15, KCNK16, KCNK17, KCNK3,
KCNK4, KCNK5, KCNK6, KCNK7, KCNK9, KCNMA1, KCNMB1, KCNMB2, KCNMB3, KCNMB4, KCNN1, KCNN2, KCNN3, KCNN4, KCNQ1, KCNQ1OT1, KCNQ2, KCNQ3, KCNQ4, KCNQ5, KCNRG, KCNS1, KCNS2, KCNS3, KCNT1,
KCNT2, KCNV1, KCP, KCTD1, KCTD10, KCTD11, KCTD12, KCTD13, KCTD14, KCTD15, KCTD16, KCTD17, KCTD18, KCTD19, KCTD2, KCTD20, KCTD21, KCTD3, KCTD5, KCTD6, KCTD7, KCTD8, KCTD9, KDELR1, KDELR2,
KDELR3, KDF1, KDM1A, KDM1B, KDM2A, KDM2B, KDM3A, KDM3B, KDM4A, KDM4B, KDM4C, KDM4D, KDM5A, KDM5B, KDM5C, KDM5D, KDM6A, KDM6B, KDM7A, KDM8, KDR, KDSR, KEAP1, KEL, KERA,
KGD4, KHDC1, KHDC1L, KHDC4, KHDRBS1, KHDRBS2, KHDRBS3, KHK, KHNYN, KHSRP, KIAA0040, KIAA0232, KIAA0319, KIAA0319L, KIAA0408, KIAA0513, KIAA0586, KIAA0753, KIAA0825, KIAA0930, KIAA1143, KIAA1191, KIAA1217, KIAA1328, KIAA1549,
KIAA1549L, KIAA1586, KIAA1671, KIAA1755, KIAA1958, KIAA2013, KICS2, KIDINS220, KIF11, KIF12, KIF13A, KIF13B, KIF14, KIF15, KIF16B, KIF17, KIF18A, KIF18B, KIF19, KIF1A, KIF1B, KIF1C, KIF20A, KIF20B, KIF21A,
KIF21B, KIF22, KIF23, KIF24, KIF25, KIF26A, KIF26B, KIF27, KIF2A, KIF2C, KIF3A, KIF3B, KIF3C, KIF4A, KIF4B, KIF5A, KIF5B, KIF5C, KIF6, KIF7, KIF9, KIFAP3, KIFBP, KIFC2, KIFC3,
KIN, KIR3DL2, KIRREL2, KIRREL3, KIRREL3-AS3, KISS1, KISS1R, KIT, KITLG, KIZ, KL, KLB, KLC1, KLC2, KLC3, KLC4, KLF1, KLF10, KLF11, KLF12, KLF13, KLF14, KLF15, KLF16, KLF17,
KLF2, KLF3, KLF4, KLF5, KLF6, KLF7, KLF8, KLF9, KLHDC1, KLHDC10, KLHDC2, KLHDC3, KLHDC4, KLHDC7A, KLHDC7B, KLHDC8A, KLHDC8B, KLHDC9, KLHL1, KLHL10, KLHL11, KLHL12, KLHL13, KLHL14, KLHL15,
KLHL17, KLHL18, KLHL2, KLHL20, KLHL21, KLHL22, KLHL23, KLHL24, KLHL25, KLHL26, KLHL27, KLHL28, KLHL29, KLHL3, KLHL30, KLHL32, KLHL33, KLHL34, KLHL35, KLHL36, KLHL38, KLHL4, KLHL40, KLHL41, KLHL42,
KLHL5, KLHL7, KLHL8, KLHL9, KLK1, KLK10, KLK12, KLK13, KLK15, KLK4, KLK5, KLK6, KLK8, KLK9, KLKB1, KLKP1, KLLN, KLRG2, KMO, KMT2A, KMT2C, KMT2D, KMT2E, KNDC1, KNG1,
KNL1, KNOP1, KNSTRN, KNTC1, KPNA1, KPNA2, KPNA3, KPNA4, KPNA5, KPNA6, KPNA7, KPNB1, KPTN, KRABD1, KRABD3, KRABD4, KRAS, KRCC1, KREMEN1, KREMEN2, KRI1, KRIT1, KRR1, KRT10, KRT15,
KRT17, KRT18, KRT18P55, KRT19, KRT19P2, KRT23, KRT24, KRT3, KRT33A, KRT36, KRT38, KRT4, KRT7, KRT71, KRT73, KRT77, KRT79, KRT8, KRT80, KRT83, KRT86, KRT8P41, KRTAP10-11, KRTAP10-12, KRTAP10-2,
KRTAP10-3, KRTAP10-4, KRTAP10-5, KRTAP10-6, KRTAP10-8, KRTAP10-9, KRTAP12-1, KRTAP12-2, KRTAP12-3, KRTAP12-4, KRTAP13-3, KRTAP19-1, KRTAP21-1, KRTAP3-1, KRTAP3-2, KRTAP5-10, KRTAP5-5, KRTAP5-6, KRTAP5-9, KRTAP6-3, KRTAP8-1, KRTAP9-1, KRTCAP2, KRTCAP3, KSR1,
KSR2, KTI12, KTN1, KTN1-AS1, KXD1, KY, KYAT1, KYAT3, KYNU, L1CAM, L1TD1, L2HGDH, L3HYPDH, L3MBTL1, L3MBTL2, L3MBTL3, L3MBTL4, LACC1, LACTB, LACTB2, LAD1, LAG3, LAGE3, LAMA1, LAMA2,
LAMA3, LAMA4, LAMA5, LAMB1, LAMB2, LAMB2P1, LAMB3, LAMC1, LAMC2, LAMC3, LAMP1, LAMP2, LAMP3, LAMP5, LAMTOR1, LAMTOR2, LAMTOR3, LAMTOR4, LAMTOR5, LANCL1, LANCL2, LANCL3, LAP3, LAPTM4A, LAPTM4B,
LARGE1, LARGE2, LARP1, LARP1B, LARP4, LARP6, LARP7, LARS1, LARS2, LAS1L, LASP1, LAT, LAT2, LATS1, LATS2, LAX1, LAYN, LBH, LBR, LBX1, LBX2, LCA5, LCA5L, LCAT, LCK,
LCLAT1, LCMT1, LCMT2, LCN10, LCN12, LCN15, LCN2, LCN6, LCN8, LCN9, LCOR, LCORL, LCP1, LCP2, LCTL, LDAH, LDB1, LDB2, LDB3, LDHA, LDHAL6A, LDHB, LDHC, LDHD, LDLR,
LDLRAD1, LDLRAD2, LDLRAD3, LDLRAD4, LDLRAP1, LDOC1, LEAP2, LEF1, LEFTY1, LEFTY2, LEKR1, LEMD2, LEMD3, LENG1, LENG8, LENG9, LEO1, LEP, LEPR, LEPROT, LEPROTL1, LETM1, LETM2, LETMD1, LFNG,
LGALS1, LGALS12, LGALS13, LGALS14, LGALS16, LGALS2, LGALS3, LGALS3BP, LGALS4, LGALS7, LGALS7B, LGALS8, LGALS8-AS1, LGALS9, LGALSL, LGI2, LGI3, LGI4, LGMN, LGR4, LGR5, LGR6, LHB, LHCGR, LHFPL1,
LHFPL2, LHFPL3, LHFPL4, LHFPL5, LHFPL6, LHPP, LHX1, LHX2, LHX3, LHX4, LHX5, LHX6, LHX8, LHX9, LIAS, LIAT1, LIF, LIFR, LIG1, LIG3, LIG4, LILRA6, LIM2, LIMA1, LIMCH1,
LIMD1, LIMD2, LIME1, LIMK1, LIMK2, LIMS1, LIN28A, LIN28B, LIN37, LIN52, LIN54, LIN7A, LIN7B, LIN7C, LIN9, LINC00028, LINC00029, LINC00051, LINC00092, LINC00102, LINC00111, LINC00112, LINC00115, LINC00159, LINC00160,
LINC00163, LINC00173, LINC00184, LINC00189, LINC00200, LINC00208, LINC00221, LINC00222, LINC00226, LINC00229, LINC00235, LINC00239, LINC00240, LINC00242, LINC00261, LINC00265, LINC00273, LINC00304, LINC00309, LINC00310, LINC00311, LINC00313, LINC00319, LINC00323, LINC00324,
LINC00327, LINC00336, LINC00339, LINC00347, LINC00421, LINC00426, LINC00466, LINC00467, LINC00469, LINC00470, LINC00471, LINC00472, LINC00473, LINC00475, LINC00479, LINC00482, LINC00485, LINC00486, LINC00487, LINC00520, LINC00523, LINC00526, LINC00574, LINC00593, LINC00596,
LINC00597, LINC00612, LINC00652, LINC00696, LINC00852, LINC00862, LINC01011, LINC01194, LINC01465, LINC01547, LINC01548, LINC01549, LINC01550, LINC01551, LINC01555, LINC01558, LINC01565, LINC01588, LINC01590, LINC01599, LINC01600, LINC01618, LINC01621, LINC01816, LINC02210,
LINC02693, LINC02694, LINC02716, LINC02860, LINC02870, LINC02872, LINC02875, LINC02878, LINC02897, LINC02901, LINC02908, LINC02913, LINC03033, LINC03040, LINC03042, LINC03122, LINGO1, LINGO3, LINGO4, LINS1, LIPA, LIPC, LIPG, LIPT1, LIPT2,
LITAF, LIX1L, LKAAEAR1, LLGL1, LLGL2, LLPH, LMAN1, LMAN2, LMAN2L, LMBR1, LMBR1L, LMBRD1, LMBRD2, LMCD1, LMF1, LMF2, LMLN, LMNA, LMNB1, LMNB2, LMNTD2, LMO1, LMO2, LMO3, LMO4,
LMOD1, LMOD2, LMTK1, LMTK2, LMTK3, LMX1A, LMX1B, LNP1, LNPEP, LNPK, LNX1, LNX2, LOC100126784, LOC100128076, LOC100128164, LOC100128176, LOC100128239, LOC100128288, LOC100128361, LOC100128398, LOC100128531, LOC100128573, LOC100128593, LOC100128682, LOC100128714,
LOC100129027, LOC100129046, LOC100129316, LOC100129361, LOC100129518, LOC100129520, LOC100129534, LOC100129620, LOC100129917, LOC100129924, LOC100130093, LOC100130264, LOC100130301, LOC100130417, LOC100130451, LOC100130691, LOC100130700, LOC100130872, LOC100130880, LOC100130950, LOC100130987, LOC100130992, LOC100131289, LOC100131347, LOC100131496,
LOC100131564, LOC100131655, LOC100131691, LOC100132111, LOC100132215, LOC100132352, LOC100132356, LOC100132831, LOC100132891, LOC100133091, LOC100133286, LOC100133315, LOC100133461, LOC100134368, LOC100190940, LOC100192426, LOC100268168, LOC100270746, LOC100270804, LOC100271832, LOC100272217, LOC100286922, LOC100287015, LOC100287036, LOC100287042,
LOC100287792, LOC100287846, LOC100287944, LOC100288069, LOC100288123, LOC100288181, LOC100288748, LOC100288842, LOC100288846, LOC100288911, LOC100288974, LOC100289230, LOC100289361, LOC100289495, LOC100289511, LOC100289561, LOC100289673, LOC100294362, LOC100335030, LOC100379224, LOC100499194, LOC100499484, LOC100499489, LOC100505478, LOC100505549,
LOC100505622, LOC100505658, LOC100505666, LOC100505715, LOC100505716, LOC100505795, LOC100505835, LOC100506023, LOC100506083, LOC100506085, LOC100506122, LOC100506124, LOC100506178, LOC100506207, LOC100506321, LOC100506368, LOC100506384, LOC100506469, LOC100506474, LOC100506497, LOC100506585, LOC100506713, LOC100506730, LOC100506746, LOC100506801,
LOC100506804, LOC100506844, LOC100507053, LOC100507091, LOC100507156, LOC100507194, LOC100507217, LOC100507250, LOC100507346, LOC100507351, LOC100507373, LOC100507377, LOC100507389, LOC100507424, LOC100507462, LOC100507501, LOC100507557, LOC100507564, LOC100507600, LOC100507634, LOC100507651, LOC100630918, LOC100630923, LOC100652768, LOC100652770,
LOC113230, LOC143666, LOC145783, LOC145837, LOC145845, LOC146513, LOC148413, LOC148709, LOC149950, LOC150776, LOC151174, LOC151484, LOC153684, LOC153910, LOC154449, LOC155060, LOC158435, LOC200726, LOC200772, LOC220729, LOC253044, LOC253573, LOC256880, LOC257396, LOC283332,
LOC283335, LOC283440, LOC283710, LOC283731, LOC283856, LOC283922, LOC284009, LOC284023, LOC284080, LOC284395, LOC284632, LOC284648, LOC284798, LOC284837, LOC284865, LOC284950, LOC285000, LOC285074, LOC285484, LOC285626, LOC285692, LOC285819, LOC285847, LOC286059, LOC286083,
LOC286114, LOC286177, LOC286189, LOC286190, LOC286359, LOC286367, LOC338963, LOC339529, LOC339593, LOC339803, LOC339807, LOC339874, LOC339975, LOC340357, LOC344967, LOC374443, LOC375196, LOC388553, LOC389033, LOC389247, LOC389332, LOC389705, LOC389765, LOC389906, LOC391322,
LOC392232, LOC392364, LOC399815, LOC400548, LOC400620, LOC400927, LOC400940, LOC401052, LOC401127, LOC401463, LOC440028, LOC440117, LOC440434, LOC440461, LOC440600, LOC440700, LOC441204, LOC441242, LOC441455, LOC441666, LOC442497, LOC554206, LOC554223, LOC63930, LOC642236,
LOC642852, LOC643201, LOC643339, LOC643387, LOC643406, LOC643441, LOC643542, LOC643770, LOC643923, LOC644145, LOC644189, LOC644554, LOC644656, LOC644961, LOC645166, LOC645434, LOC645513, LOC646214, LOC646471, LOC646626, LOC646762, LOC646862, LOC646903, LOC646999, LOC647323,
LOC648691, LOC648987, LOC649133, LOC652276, LOC653160, LOC653486, LOC654342, LOC727710, LOC728024, LOC728084, LOC728175, LOC728323, LOC728392, LOC728613, LOC728730, LOC728739, LOC728743, LOC728752, LOC728819, LOC729506, LOC729603, LOC729609, LOC729911, LOC729950, LOC729966,
LOC729970, LOC730101, LOC730102, LOC730668, LOC731424, LOC81691, LOC90246, LOC90784, LOC91450, LOC93432, LOC93622, LOH12CR2, LONP1, LONP2, LONRF1, LONRF2, LONRF3, LORICRIN, LOX, LOXHD1, LOXL1, LOXL2, LOXL3, LOXL4, LPA,
LPAR1, LPAR2, LPAR3, LPAR4, LPAR5, LPCAT1, LPCAT2, LPCAT3, LPCAT4, LPGAT1, LPIN1, LPIN2, LPIN3, LPL, LPO, LPP, LPP-AS2, LPXN, LRAT, LRATD1, LRATD2, LRBA, LRCH1, LRCH2, LRCH3,
LRCH4, LRFN1, LRFN2, LRFN3, LRFN4, LRFN5, LRG1, LRGUK, LRIF1, LRIG1, LRIG2, LRIG3, LRIT1, LRIT2, LRIT3, LRP1, LRP10, LRP11, LRP12, LRP1B, LRP2, LRP2BP, LRP3, LRP4, LRP5,
LRP6, LRP8, LRPAP1, LRPPRC, LRR1, LRRC1, LRRC10, LRRC10B, LRRC14, LRRC14B, LRRC15, LRRC18, LRRC2, LRRC20, LRRC23, LRRC24, LRRC25, LRRC26, LRRC27, LRRC28, LRRC3, LRRC30, LRRC32, LRRC34, LRRC36,
LRRC37A3, LRRC37A5P, LRRC38, LRRC3B, LRRC3C, LRRC4, LRRC40, LRRC41, LRRC42, LRRC43, LRRC45, LRRC46, LRRC47, LRRC49, LRRC4B, LRRC4C, LRRC52, LRRC55, LRRC56, LRRC57, LRRC58, LRRC59, LRRC61, LRRC71, LRRC73,
LRRC74A, LRRC75A, LRRC75B, LRRC8A, LRRC8B, LRRC8C, LRRC8C-DT, LRRC8D, LRRC8E, LRRCC1, LRRFIP1, LRRFIP2, LRRIQ1, LRRIQ3, LRRIQ4, LRRK1, LRRK2, LRRN1, LRRN2, LRRN4, LRRN4CL, LRRTM1, LRRTM2, LRRTM3, LRRTM4,
LRSAM1, LRTM2, LRTOMT, LRWD1, LSAMP, LSG1, LSM1, LSM10, LSM11, LSM12, LSM14A, LSM14B, LSM3, LSM4, LSM5, LSM6, LSM7, LSMEM1, LSP1, LSR, LSS, LTA4H, LTAP1, LTB4R, LTB4R2,
LTBP1, LTBP2, LTBP3, LTBP4, LTBR, LTC4S, LTF, LTK, LTN1, LTO1, LTV1, LUC7L, LUC7L2, LUC7L3, LURAP1, LURAP1L, LUZP1, LUZP2, LUZP6, LVRN, LXN, LY6D, LY6E, LY6E-DT, LY6H,
LY6K, LY6S-AS1, LY75, LY75-CD302, LY86, LY86-AS1, LYAR, LYL1, LYN, LYNX1, LYPD1, LYPD2, LYPD3, LYPD4, LYPD6, LYPD6B, LYPLA1, LYPLA2, LYPLAL1, LYRM1, LYRM2, LYRM4, LYRM7, LYRM9, LYSMD1,
LYSMD2, LYSMD3, LYSMD4, LYST, LYVE1, LYZ, LYZL6, LZIC, LZTFL1, LZTR1, LZTS1, LZTS2, LZTS3, M1AP, M6PR, MAB21L1, MAB21L2, MAB21L3, MAB21L4, MACC1, MACF1, MACIR, MACROD1, MACROD2, MACROH2A1,
MACROH2A2, MAD1L1, MAD2L1, MAD2L1BP, MAD2L2, MADCAM1, MADD, MAEA, MAEL, MAF, MAF1, MAFA, MAFB, MAFF, MAFG, MAFG-AS1, MAFK, MAGEA11, MAGEA12, MAGEA4, MAGEA5P, MAGEA8, MAGEB18, MAGEC1, MAGEC2,
MAGED1, MAGED2, MAGEE1, MAGEE2, MAGEF1, MAGEH1, MAGEL2, MAGI1, MAGI2, MAGI2-AS3, MAGI3, MAGIX, MAGOH, MAGOHB, MAGT1, MAIP1, MAK, MAK16, MAL2, MALAT1, MALL, MALSU1, MALT1, MAMDC2, MAML1,
MAML2, MAML3, MAMLD1, MAMSTR, MAN1A1, MAN1A2, MAN1B1, MAN1C1, MAN2A1, MAN2A2, MAN2B1, MAN2B2, MAN2C1, MANBA, MANBAL, MANEA, MANEAL, MANF, MANSC1, MANSC4, MAOA, MAOB, MAP10, MAP1A, MAP1B,
MAP1LC3B, MAP1LC3B2, MAP1LC3C, MAP1S, MAP2, MAP2K1, MAP2K2, MAP2K3, MAP2K4, MAP2K5, MAP2K6, MAP2K7, MAP3K1, MAP3K10, MAP3K11, MAP3K12, MAP3K13, MAP3K14, MAP3K15, MAP3K2, MAP3K20-AS1, MAP3K21, MAP3K3, MAP3K4, MAP3K5,
MAP3K6, MAP3K7, MAP3K7CL, MAP3K8, MAP3K9, MAP4, MAP4K1, MAP4K2, MAP4K3, MAP4K4, MAP4K5, MAP6, MAP6D1, MAP7, MAP7D1, MAP7D2, MAP7D3, MAP9, MAPDA, MAPK1, MAPK10, MAPK11, MAPK12, MAPK13, MAPK14,
MAPK15, MAPK1IP1L, MAPK3, MAPK4, MAPK6, MAPK7, MAPK8, MAPK8IP1, MAPK8IP2, MAPK8IP3, MAPK9, MAPKAP1, MAPKAPK2, MAPKAPK3, MAPKAPK5, MAPKAPK5-AS1, MAPKBP1, MAPRE1, MAPRE2, MAPRE3, MAPT, MARCHF1, MARCHF10, MARCHF11, MARCHF2,
MARCHF3, MARCHF4, MARCHF5, MARCHF6, MARCHF7, MARCHF8, MARCHF9, MARCKS, MARCKSL1, MARF1, MARK1, MARK2, MARK2P9, MARK3, MARK4, MARS1, MARS2, MARVELD1, MARVELD2, MARVELD3, MASP1, MASP2, MAST1, MAST2, MAST3
